# pronephros

Organism: Danio rerio
Source: FishEnrichr library Phenotype GeneRIF Predicted zscore
Set type: genes predicted for the term from their co-expression with genes already linked to it

Genes (83):
- ahctf1 (AT-hook containing transcription factor 1)
- ajuba (ajuba LIM protein)
- ambra1b (autophagy and beclin 1 regulator 1b)
- aspm (assembly factor for spindle microtubules)
- aurka (aurora kinase A)
- aurkb (aurora kinase B)
- axin1 (axin 1)
- bmb (brambleberry)
- bmi1a (BMI1 proto-oncogene, polycomb ring finger a)
- bmp15 (bone morphogenetic protein 15)
- brca2 (BRCA2 DNA repair associated)
- buc (bucky ball)
- ca15b (carbonic anhydrase 15b)
- caprin2 (caprin family member 2)
- cdc6 (cell division cycle 6 homolog (S. cerevisiae))
- cdh1 (cadherin 1, type 1, E-cadherin (epithelial))
- cdk2 (cyclin dependent kinase 2)
- cdt1 (chromatin licensing and DNA replication factor 1)
- cnot8 (CCR4-NOT transcription complex, subunit 8)
- cnp (2',3'-cyclic nucleotide 3' phosphodiesterase)
- csnk1da (casein kinase 1, delta a)
- ctnna1 (catenin alpha 1)
- ctnnb2 (catenin, beta 2)
- cyp11a1.1 (cytochrome P450 family 11 subfamily A member 1, tandem duplicate 1)
- dazl (deleted in azoospermia like)
- dnmt1 (DNA methyltransferase 1)
- dock1 (dedicator of cytokinesis 1)
- dtl (denticleless E3 ubiquitin protein ligase adapter)
- epcam (epithelial cell adhesion molecule)
- esco2 (establishment of sister chromatid cohesion N-acetyltransferase 2)
- fgfr1a (fibroblast growth factor receptor 1a)
- flii (FLII actin remodeling protein)
- gdf3 (growth differentiation factor 3)
- gspt1l (G1 to S phase transition 1, like)
- hcfc1a (host cell factor C1a)
- hells (helicase, lymphoid specific)
- hmmr (hyaluronan mediated motility receptor)
- irag2 (inositol 1,4,5-triphosphate receptor associated 2)
- itpr3 (inositol 1,4,5-trisphosphate receptor, type 3)
- jmjd6 (jumonji domain containing 6, arginine demethylase and lysine hydroxylase)
- kif11 (kinesin family member 11)
- lnx2b (ligand of numb-protein X 2b)
- mid1ip1l (MID1 interacting protein 1, like)
- mkks (MKKS centrosomal shuttling protein)
- mtrex (Mtr4 exosome RNA helicase)
- myh9a (myosin, heavy chain 9a, non-muscle)
- mylipa (myosin regulatory light chain interacting protein a)
- nanog (nanog homeobox)
- ncapd2 (non-SMC condensin I complex, subunit D2)
- ncaph (non-SMC condensin I complex, subunit H)
- ninl (ninein-like)
- nucleolin (nucleolin multifunctional protein)
- nus1 (NUS1 dehydrodolichyl diphosphate synthase subunit)
- pak4 (p21 protein (Cdc42/Rac)-activated kinase 4)
- pard6gb (par-6 family cell polarity regulator gamma b)
- plk1 (polo-like kinase 1 (Drosophila))
- plxnb2a.1 (plexin b2a, tandem duplicate 1)
- prmt6 (protein arginine methyltransferase 6)
- pwp2h (PWP2 small subunit processome component)
- rab8a (RAB8A, member RAS oncogene family)
- racgap1 (Rac GTPase activating protein 1)
- rarab (retinoic acid receptor, alpha b)
- rbpja (recombination signal binding protein for immunoglobulin kappa J region a)
- ror2 (receptor tyrosine kinase-like orphan receptor 2)
- rrm2 (ribonucleotide reductase M2 polypeptide)
- sall4 (spalt-like transcription factor 4)
- sass6 (SAS-6 centriolar assembly protein)
- slc25a25a (solute carrier family 25 member 25a)
- smad5 (SMAD family member 5)
- sox11b (SRY-box transcription factor 11b)
- sox19b (SRY-box transcription factor 19b)
- st14a (ST14 transmembrane serine protease matriptase a)
- sulf1 (sulfatase 1)
- tjp3 (tight junction protein 3)
- tmprss4a (transmembrane serine protease 4a)
- tnpo2a (transportin 2a)
- top2a (DNA topoisomerase II alpha)
- tpcn2 (two pore segment channel 2)
- uhrf1 (ubiquitin-like with PHD and ring finger domains 1)
- unga (uracil DNA glycosylase a)
- urb2 (URB2 ribosome biogenesis homolog)
- vangl2 (VANGL planar cell polarity protein 2)
- znf574 (zinc finger protein 574)
